Organism: Bos taurus
Source: Gene Ontology annotations
Aspect: biological process
Evidence codes: IEA electronic annotation

Genes annotated directly (1):
- CYP1A2 (cytochrome P450 family 1 subfamily A member 2): involved in, IEA

GO term: monoterpenoid metabolic process
The chemical reactions and pathways involving monoterpenoid compounds, terpenoids having a C10 skeleton.
Identifier: GO:0016098
Synonyms: monoterpenoid metabolism
Parent terms: is a terpenoid metabolic process
